Disease: Jaw Keratocyst
Species: Homo sapiens
Database: DisGeNET, all sources
UMLS: C0341038
Class: Disease or Syndrome

Score 0.1 to 0.3 (1):
- PTCH1 (patched 1)

Score below 0.1, mostly text-mined (50):
- TP53 (tumor protein p53)
- BCL2 (BCL2 apoptosis regulator)
- GLI1 (GLI family zinc finger 1)
- PDPN (podoplanin)
- BRAF (B-Raf proto-oncogene, serine/threonine kinase)
- PI3 (peptidase inhibitor 3)
- ATF4 (activating transcription factor 4)
- CCND1 (cyclin D1)
- BMP4 (bone morphogenetic protein 4)
- CDKN1A (cyclin dependent kinase inhibitor 1A)
- CDKN2A (cyclin dependent kinase inhibitor 2A)
- F9 (coagulation factor IX)
- FGF8 (fibroblast growth factor 8)
- GLI2 (GLI family zinc finger 2)
- GLI3 (GLI family zinc finger 3)
- HIF1A (hypoxia inducible factor 1 subunit alpha)
- HSPG2 (heparan sulfate proteoglycan 2)
- IFI27 (interferon alpha inducible protein 27)
- MDM2 (MDM2 proto-oncogene)
- MKI67 (marker of proliferation Ki-67)
- MME (membrane metalloendopeptidase)
- MMP1 (matrix metallopeptidase 1)
- MMP8 (matrix metallopeptidase 8)
- MMP13 (matrix metallopeptidase 13)
- NOTCH1 (notch receptor 1)
- PCNA (proliferating cell nuclear antigen)
- MAPK10 (mitogen-activated protein kinase 10)
- PSMD9 (proteasome 26S subunit, non-ATPase 9)
- TAS2R38 (taste 2 receptor member 38)
- RB1 (RB transcriptional corepressor 1)
- RET (ret proto-oncogene)
- RPE65 (retinoid isomerohydrolase RPE65)
- UVRAG (UV radiation resistance associated)
- VDR (vitamin D receptor)
- FZD3 (frizzled class receptor 3)
- CCDC6 (coiled-coil domain containing 6)
- TNFSF11 (TNF superfamily member 11)
- TP63 (tumor protein p63)
- TCEAL1 (transcription elongation factor A like 1)
- ZNRD2 (zinc ribbon domain containing 2)
- DCTN6 (dynactin subunit 6)
- CKAP4 (cytoskeleton associated protein 4)
- NSG1 (neuronal vesicle trafficking associated 1)
- CD274 (CD274 molecule)
- TMED7 (transmembrane p24 trafficking protein 7)
- MIB1 (MIB E3 ubiquitin protein ligase 1)
- TICAM2 (TIR domain containing adaptor molecule 2)
- H3P16 (H3 histone pseudogene 16)
- TMED7-TICAM2 (TMED7-TICAM2 readthrough)
- H3P23 (H3 histone pseudogene 23)
